Synaptic term: regulation of postsynapse organization
Species: Homo sapiens
Database: SynGO
GO term: GO:0099175

Annotated genes (54):
- PSEN2 (presenilin 2): PMID 23083742 (intacttissue, cultneuron, nonneuron, confocal, wb, knockout)
- IL1RAPL1 (interleukin 1 receptor accessory protein like 1): PMID 21926414 (cultneuron, confocal, overexpression)
- HNRNPK (heterogeneous nuclear ribonucleoprotein K): PMID 24990929 (cultneuron, confocal, generic, rnai)
- ABHD17C (abhydrolase domain containing 17C, depalmitoylase): PMID 27307232 (cultneuron, confocal, wb, rnai)
- RAPGEF4 (Rap guanine nucleotide exchange factor 4): PMID 19734897 (cultneuron, confocal, rnai)
- TAOK2 (TAO kinase 2): PMID 28065648 (cultneuron, confocal, rnai)
- ITSN1 (intersectin 1): PMID 19258322 (cultneuron, confocal, rnai)
- LRFN2 (leucine rich repeat and fibronectin type III domain containing 2): PMID 28604739 (intacttissue, em, generic, knockout)
- CHMP2B (charged multivesicular body protein 2B): PMID 25698751 (intacttissue, cultneuron, em, confocal, wffluo, patchclamp, knockout, rnai, overexpression)
- WASL (WASP like actin nucleation promoting factor): PMID 25851601 (intacttissue, confocal, overexpression)
- PSEN1 (presenilin 1): PMID 23083742 (intacttissue, cultneuron, nonneuron, confocal, wb, knockout)
- ARF4 (ARF GTPase 4): PMID 23050017 (intacttissue, cultneuron, confocal, patchclamp, knockout, rnai, overexpression)
- CDC42 (cell division cycle 42): PMID 25851601 (intacttissue, confocal, rnai)
- HSPA8 (heat shock protein family A (Hsp70) member 8): PMID 28234934 (cultneuron, confocal, antagonist)
- NRP2 (neuropilin 2): PMID 20010807 (intacttissue, em, generic, patchclamp, knockout)
- PAFAH1B1 (platelet activating factor acetylhydrolase 1b regulatory subunit 1): PMID 23483716 (cultneuron, 2photon, knockout)
- PTPRF (protein tyrosine phosphatase receptor type F): PMID 15750591 (cultneuron, confocal, patchclamp, rnai, overexpression)
- ARHGAP22 (Rho GTPase activating protein 22): PMID 21926414 (cultneuron, confocal, overexpression)
- ABHD17B (abhydrolase domain containing 17B, depalmitoylase): PMID 27307232 (cultneuron, confocal, wb, rnai, overexpression)
- NF1 (neurofibromin 1): PMID 22105171 (intacttissue, cultneuron, confocal, knockout, overexpression, antibody)
- CHMP4BP1 (charged multivesicular body protein 4B pseudogene 1): PMID 25698751 (cultneuron, confocal, rnai)
- WNT5A (Wnt family member 5A): PMID 27402827 (cultneuron, confocal, overexpression)
- NCAN (neurocan): PMID 30356641 (cultneuron, confocal, antagonist)
- ROR2 (ROR family WNT receptor 2): PMID 26003414 (cultneuron, confocal, rnai, overexpression)
- RPS6KA5 (ribosomal protein S6 kinase A5): PMID 23077336 (intacttissue, generic, knockout)
- TSC2 (TSC complex subunit 2): PMID 24889507 (cultneuron, confocal, overexpression); PMID 24889507 (cultneuron, confocal, knockout)
- MARK2 (microtubule affinity regulating kinase 2): PMID 22807451 (cultneuron, confocal, ip, rnai, overexpression, antibody)
- DACT1 (dishevelled binding antagonist of beta catenin 1): PMID 23826333 (intacttissue, cultneuron, confocal, knockout); PMID 20335472 (intacttissue, confocal, patchclamp, knockout)
- GRID1 (glutamate ionotropic receptor delta type subunit 1): PMID 25721396 (intacttissue, confocal, patchclamp, generic, wb, generic, knockout, antagonist, antibody)
- HNRNPM (heterogeneous nuclear ribonucleoprotein M): PMID 22238095 (cultneuron, wffluo, rnai)
- ABHD17A (abhydrolase domain containing 17A, depalmitoylase): PMID 27307232 (cultneuron, confocal, wb, rnai)
- AKT1 (AKT serine/threonine kinase 1): PMID 26844834 (intacttissue, confocal, overexpression)
- SHANK2 (SH3 and multiple ankyrin repeat domains 2): PMID 21217644 (intacttissue, cultneuron, em, confocal, rnai, overexpression)
- TIAM1 (TIAM Rac1 associated GEF 1): PMID 15721239 (cultneuron, confocal, rnai)
- NRCAM (neuronal cell adhesion molecule): PMID 25143608 (intacttissue, em, confocal, patchclamp, knockout, antibody)
- SRGN (serglycin): PMID 27453502 (intacttissue, cultneuron, confocal, field, knockout)
- RHEB (Ras homolog, mTORC1 binding): PMID 24889507 (cultneuron, confocal, overexpression); PMID 24889507 (cultneuron, confocal, overexpression)
- DISC1 (DISC1 scaffold protein): PMID 23826333 (intacttissue, cultneuron, confocal, overexpression)
- TANC1 (tetratricopeptide repeat, ankyrin repeat and coiled-coil containing 1): PMID 21068316 (intacttissue, cultneuron, confocal, knockout, overexpression)
- BAIAP2 (BAR/IMD domain containing adaptor protein 2): PMID 15673667 (intacttissue, cultneuron, generic, rnai, overexpression)
- GHRL (ghrelin and obestatin prepropeptide): PMID 22516464 (intacttissue, confocal, overexpression)
- EPHA7 (EPH receptor A7): PMID 24707048 (intacttissue, cultneuron, generic, patchclamp, knockout)
- VHL (von Hippel-Lindau tumor suppressor): PMID 26972007 (intacttissue, cultneuron, nonneuron, confocal, wb, generic, ip, knockout, rnai, overexpression, antibody)
- RBMX (RNA binding motif protein X-linked): PMID 22238095 (cultneuron, wffluo, rnai)
- ASAP1 (ArfGAP with SH3 domain, ankyrin repeat and PH domain 1): PMID 23050017 (cultneuron, confocal, overexpression)
- PAK3 (p21 (RAC1) activated kinase 3): PMID 25851601 (intacttissue, confocal, overexpression)
- WNT7A (Wnt family member 7A): PMID 21670302 (intacttissue, cultneuron, confocal, generic, patchclamp, knockout, overexpression)
- DGKB (diacylglycerol kinase beta): PMID 20657643 (intacttissue, cultneuron, em, confocal, knockout, overexpression)
- SEMA3F (semaphorin 3F): PMID 20010807 (intacttissue, em, generic, patchclamp, knockout); PMID 25143608 (intacttissue, em, confocal, patchclamp, knockout, antibody)
- SHANK3 (SH3 and multiple ankyrin repeat domains 3): PMID 21217644 (intacttissue, cultneuron, em, confocal, rnai, overexpression)
- ADAM10 (ADAM metallopeptidase domain 10): PMID 23083742 (intacttissue, cultneuron, nonneuron, confocal, wb, knockout, overexpression, antagonist)
- CDKL5 (cyclin dependent kinase like 5): PMID 22922712 (intacttissue, cultneuron, confocal, generic, ip, rnai, overexpression, antibody)
- GHSR (growth hormone secretagogue receptor): PMID 22516464 (intacttissue, confocal, antagonist)
- DVL1 (dishevelled segment polarity protein 1): PMID 23826333 (intacttissue, cultneuron, confocal, overexpression)
